# poly(G) binding

Organism: Xenopus tropicalis
Source: Gene Ontology annotations
Aspect: molecular function
Evidence codes: ISS sequence or structural similarity

Binding to a sequence of guanine residues in an RNA molecule.

Genes annotated directly (1):
- fmr1 (fragile X messenger ribonucleoprotein 1): enables, ISS

Identifier: GO:0034046
Synonyms: poly(G) binding, within an RNA molecule; poly(rG) binding
Parent terms: is a poly-purine tract binding
